# growth hormone secretion

Organism: Homo sapiens
Source: Gene Ontology annotations
Aspect: biological process
Evidence codes: IBA biological aspect of ancestor; IDA direct assay; IEA electronic annotation; IMP mutant phenotype; ISS sequence or structural similarity; TAS traceable author statement

The regulated release of growth hormone from secretory granules into the blood.

Genes annotated directly (5):
- CDK16 (cyclin dependent kinase 16): involved in, ISS; IEA
- GHRH (growth hormone releasing hormone): acts upstream of or within, IDA PMID:2857452 | involved in, IBA
- GHRL (ghrelin and obestatin prepropeptide): involved in, TAS PMID:16511605
- GHSR (growth hormone secretagogue receptor): involved in, TAS PMID:16511605
- RAB1A (RAB1A, member RAS oncogene family): involved in, IMP PMID:22939626

Identifier: GO:0030252
Synonyms: somatotropin secretion
Parent terms: is a peptide hormone secretion
